anatomical structure formation involved in morphogenesis
Rattus norvegicus, Gene Ontology annotations

The developmental process pertaining to the initial formation of an anatomical structure from unspecified parts. This process begins with the specific processes that contribute to the appearance of the discrete structure and ends when the structural rudiment is recognizable. An anatomical structure is any biological entity that occupies space and is distinguished from its surroundings. Anatomical structures can be macroscopic such as a carpel, or microscopic such as an acrosome.

Identifier: GO:0048646
Synonyms: formation of an anatomical structure involved in morphogenesis
Parent terms: is a developmental process; part of anatomical structure morphogenesis
Child terms with annotated genes: angiogenesis (283); formation of primary germ layer (122); somitogenesis (71); blastocyst formation (60); neural fold formation (9); lymphangiogenesis (15); germinal center formation (8); heart valve formation (16); cardiac chamber formation (11); endocardial cushion formation (25); optic cup formation involved in camera-type eye development (1); cellularization (3); retina layer formation (26); cellular component assembly involved in morphogenesis (144); notochord formation (4); neural crest formation (13); prechordal plate formation (1); neural fold elevation formation (3); floor plate formation (3); roof plate formation (1); central nervous system formation (2); hindbrain formation (1); cerebellum formation (1); rhombomere formation (1); cranial nerve formation (12); cerebellar granular layer formation (13); cerebellar molecular layer formation (1); cerebellar Purkinje cell layer formation (21); cerebellar cortex formation (36); layer formation in cerebral cortex (17); neural plate formation (1); platelet formation (23); otolith formation (2); tube formation (179); adrenal cortex formation (2); tendon formation (4); animal organ formation (41); formation of anatomical boundary (7); Spemann organizer formation (4); limb bud formation (9); endocardium formation (4); trabecula formation (25); lung lobe formation (1); mammary gland formation (8); mammary gland bud formation (2); nipple sheath formation (1); submandibular salivary gland formation (2); ectodermal placode formation (15); embryonic camera-type eye formation (11); fungiform papilla formation (4); kidney rudiment formation (3); renal vesicle formation (6); renal capsule formation (1); primitive streak formation (12); amelogenesis (28); dentinogenesis (8); angiogenic sprout fusion (1); morula formation (3); tracheoesophageal septum formation (1)
Aspect: biological process
Further genes annotated only to more specific terms: 948
Evidence codes: IEA electronic annotation; ISO sequence orthology; ISS sequence or structural similarity

Genes annotated directly (2):
- Lhx1 (LIM homeobox 1): acts upstream of or within, ISO | involved in, ISS
- Shh (sonic hedgehog signaling molecule): acts upstream of or within, ISO | involved in, IEA

Genes annotated directly: acts upstream of or within, ISO (20):
- Hoxa1 (homeobox A1)
- Bmp7 (bone morphogenetic protein 7)
- Sox2 (SRY-box transcription factor 2)
- Nodal (nodal growth differentiation factor)
- Dlx5 (distal-less homeobox 5)
- Hoxb1 (homeo box B1)
- Nog (noggin)
- Nkx2-1 (NK2 homeobox 1)
- Tbx18 (T-box transcription factor 18)
- Gata3 (GATA binding protein 3)
- Foxa1 (forkhead box A1)
- Dlx6 (distal-less homeobox 6)
- Grb2 (growth factor receptor bound protein 2)
- Wnt3 (Wnt family member 3)
- Foxa2 (forkhead box A2)
- Tp63 (tumor protein p63)
- Bmp4 (bone morphogenetic protein 4)
- Lhx2 (LIM homeobox 2)
- Gli2 (GLI family zinc finger 2)
- Gli3 (GLI family zinc finger 3)

Genes annotated directly: involved in, IEA (11):
Adgrg1, Efnb2, Fat3, Hey1, Hey2, Heyl, Ihh, Lrp6, Mmp2, Prox2, Tcap
